pituitary-dependent Cushing's disease
Mus musculus, Rat Genome Database disease ontology annotations

A disease of the PITUITARY GLAND characterized by the excess amount of ADRENOCORTICOTROPIC HORMONE secreted. This leads to hypersecretion of cortisol (HYDROCORTISONE) by the ADRENAL GLANDS resulting in CUSHING SYNDROME.

Identifier: DOID:3946
Synonyms: Cushing disease; inappropriate ACTH secretion syndrome; Inappropriate Adrenocorticotropic Hormone Secretion; overproduction of ACTH; Pituitary ACTH Hypersecretion; Pituitary Cushing Disease
Parent terms: is a hyperpituitarism
Evidence codes: IAGP association of genotype and phenotype; ISO sequence orthology

Genes annotated directly (5):
- Aip (aryl-hydrocarbon receptor-interacting protein): ISO from ClinVar PMID:17360484
- Pomc (pro-opiomelanocortin-alpha): ISO from CTD PMID:16809932
- Pparg (peroxisome proliferator activated receptor gamma): ISO from CTD PMID:16809932
- Scg5 (secretogranin V): IAGP from MouseDO
- Usp8 (ubiquitin specific peptidase 8): ISO from ClinVar; ISO from CTD PMID:25485838
